# (4aS,6aS,6bR,10S,12aR)-10-hydroxy-2,2,6a,6b,9,9,12a-heptamethyl-1,3,4,5,6,6a,7,8,8a,10,11,12,13,14b-tetradecahydropicene-4a-carboxylic acid

Organism: Homo sapiens
Source: DSigDB
Evidence: PubChem bioassay activity

Targets (2):
- CTDSP1 (CTD small phosphatase 1)
- DNMT1 (DNA methyltransferase 1)
